Organism: Saccharomyces cerevisiae S288C
Source: Saccharomyces Genome Database phenotype annotations

Genes whose perturbation gives this phenotype (1):
- PTP1 (tyrosine protein phosphatase PTP1): null, classical genetics, replicative lifespan extension resulting from celastrol treatment is completely abolished in the nul PMID:39872740

Phenotype: replicative lifespan: decreased (celastrol)
Parent terms: is a replicative lifespan: decreased
